negative regulation of mitotic recombination
Danio rerio, Gene Ontology annotations

Any process that inhibits or decreases the rate of DNA recombination during mitosis.

Identifier: GO:0045950
Synonyms: down regulation of mitotic recombination; down-regulation of mitotic recombination; downregulation of mitotic recombination
Parent terms: is a regulation of mitotic recombination; is a negative regulation of DNA recombination
Regulates: negatively regulates mitotic recombination
Child terms with annotated genes: negative regulation of telomere maintenance via recombination (1)
Aspect: biological process
Evidence codes: IMP mutant phenotype

Genes annotated directly (2):
- recql5 (RecQ helicase-like 5): acts upstream of or within, IMP PMID:17483412
- blm (BLM RecQ like helicase): acts upstream of or within, IMP PMID:17483412

Further genes annotated to more specific terms (1):
terf2
